Transcription factor: GATA6 (GATA binding protein 6)
Organism: Homo sapiens
Source: ChEA3, GTEx co-expression library
Content: the 300 genes whose expression follows the factor's most closely across GTEx samples

Co-expressed genes (300):
GATA6-AS1, GATA4, CSDC2, CCDC8, KCNQ1, LGALS3BP, GXYLT2, VLDLR, BAMBI, ADCY6, LRMDA, PDGFD, EDA, NECAB3, ZNF69, C7, PLA2G5, LRRC17, ACSM3, NGF, PLCXD3, SLC4A2, PIGT, NRK, IGFBP2,
GASK1B, LAMB2, WT1-AS, C1QTNF1-AS1, LINC02691, AMHR2, BCAT2, SLC8B1, MMP23B, CDH2, GASK1B-AS1, ADAMTS7, TCEAL9, SLC25A3, FBH1, HEYL, SLC4A3, RBP1, BST2, ALKAL2, SLC26A9, FHL2, SLC41A1, PPFIBP1, TSPAN12,
ATP5F1C, DANCR, SIGLEC11, MECOM, PTTG1IP, TRIB2, ESRRG, RASL11B, CCDC68, CDC42EP1, LINC01545, FPGS, TNNT2, MYBPC3, PAM, NTN4, GATA5, SSTR5-AS1, ANAPC16, CRLS1, MAP3K5, H3-7, ECI2, KLHDC8B, PPIAP46,
TMEM98, DUSP19, PMPCB, WFIKKN2, NUDT4, GPSM2, NKX2-5, PWWP3B, VLDLR-AS1, STX6, VSTM4, B4GALNT3, SORBS2, PLN, SLC40A1, ASIP, FMOD, IGSF10, FBXO45, MLEC, RARRES2, PXDNL, GRK5, ZNF275, MRPL33,
SDF4, LEMD1-AS1, ABHD2, ARHGEF28, CA9, TNNI3, VSIG2, RNLS, SLC9A4, PHACTR2, AIFM1, AUH, FUCA2, CBLIF, PCCA, KCNK3, OBSL1, MTUS2, ATRAID, GALM, SCN5A, MRPL32, NAV2-AS2, ABCC3, PKP2,
NCOA7-AS1, ENG, DAP, DAND5, ATP4B, ATP4A, LHX9, FITM2, CD151, PHETA1, RYR2, XYLT2, CTSE, COBLL1, CASQ2, CYSTM1, NPY6RP, GPRC5C, KCNJ8, CLIC6, GNS, QSOX1, MGARP, TRIM50, LINC00473,
SOAT1, LRP5, SIX5, KCNE2, LINC02381, ALAS1, SLC41A2, MBOAT2, SPR, IGSF5, RBM20, AS3MT, RD3L, TECRL, NR2F2-AS1, NDUFA11, CLDN18, TMEM248, PGAM1P5, STAR, TBX20, HSPB7, ANXA10, ECE1, GPD2,
AKT1, LINC02517, ADAMTS1, LINC01460, SDHA, CRIP2, PGC, TMEM14C, RGS3, TEAD2, CELSR2, CCN3, COLEC11, PLEKHA5, FOXP4, DELE1, MTFR1L, RBBP7, NMD3, BCO2, PBX3, MYOZ2, ADI1, SIDT2, STT3B,
ACTC1, FBLIM1, KCNJ5, CTNNAL1, FOXL2, HDHD3, B3GNT7, TFF2, MUC6, REP15, ITGB1BP2, PRDM16-DT, C2CD2, KIAA1958, PDE3A, ME3, LAPTM4B, OGFRL1, CHST7, MUC1, TNK2, FABP3, ACADVL, LINC02502, AKR1B1,
ZNF385A, LINC01807, BLOC1S2, LINC00881, TMEM138, ST7, LIPF, NUCB1, NRTN, DECR1, UQCC5, WT1, JMJD8, FHOD3, ERN1, MAN2B2, TMBIM4, PCDHB15, PCDHB5, LRRC10, FRK, NTMT2, CCDC141, BAHD1, SEMA6A-AS1,
TMEM51, IGFBP5, CD63, HEBP1, ISCU, CYB5R3, PAPSS2, FKBP7, MIR22HG, TM7SF2, ART4, CHPF, TULP4, TBC1D8B, ZNF764, CYP11A1, PDHA1, FBXL7, PPIF, TRIM24, GLIS2, NUDT7, RPL36AL, LINC01186, RGS12,
TNNI3K, EIF1B, INSR, ARFGAP3, CAPN9, MAP3K15, DIP2B, MUC5AC, PSCA, PCDHB13, KLHDC8A, CYP21A2, ARHGEF4, PITHD1, SNX27, ATP5MG, POPDC2, SNORA55, LXN, AFAP1-AS1, DM1-AS, WDR47, ARAP2, MTHFR, AKR7A3
